microRNA set: ABR
Species: Homo sapiens
Database: miEAA, NPInter mature

microRNAs (45):
- hsa-miR-106a-3p
- hsa-miR-106b-3p
- hsa-miR-1224-3p
- hsa-miR-130a-3p
- hsa-miR-136-3p
- hsa-miR-17-3p
- hsa-miR-20a-3p
- hsa-miR-20b-3p
- hsa-miR-214-5p
- hsa-miR-23a-3p
- hsa-miR-23b-3p
- hsa-miR-23c
- hsa-miR-28-3p
- hsa-miR-296-3p
- hsa-miR-302a-3p
- hsa-miR-302b-3p
- hsa-miR-302c-3p
- hsa-miR-302d-3p
- hsa-miR-302e
- hsa-miR-3133
- hsa-miR-3139
- hsa-miR-3142
- hsa-miR-3148
- hsa-miR-3529-5p
- hsa-miR-372-3p
- hsa-miR-373-3p
- hsa-miR-377-3p
- hsa-miR-379-3p
- hsa-miR-423-5p
- hsa-miR-491-3p
- hsa-miR-512-3p
- hsa-miR-519d-3p
- hsa-miR-520a-3p
- hsa-miR-520b-3p
- hsa-miR-520c-3p
- hsa-miR-520d-3p
- hsa-miR-520e-3p
- hsa-miR-526b-3p
- hsa-miR-532-3p
- hsa-miR-571
- hsa-miR-635
- hsa-miR-708-3p
- hsa-miR-762
- hsa-miR-877-3p
- hsa-miR-93-3p
